Organism: Homo sapiens
Source: DisGeNET, all sources
Class: Mental or Behavioral Dysfunction

Score below 0.1, mostly text-mined (15):
- HTR1A (5-hydroxytryptamine receptor 1A)
- SLC6A4 (solute carrier family 6 member 4)
- BDNF (brain derived neurotrophic factor)
- HTR2C (5-hydroxytryptamine receptor 2C)
- SAT1 (spermidine/spermine N1-acetyltransferase 1)
- TPH2 (tryptophan hydroxylase 2)
- CECR (cat eye syndrome chromosome region)
- DBH (dopamine beta-hydroxylase)
- HTR2A (5-hydroxytryptamine receptor 2A)
- NTRK2 (neurotrophic receptor tyrosine kinase 2)
- OXTR (oxytocin receptor)
- XPR1 (xenotropic and polytropic retrovirus receptor 1)
- DEAF1 (DEAF1 transcription factor)
- PSORS1C3 (psoriasis susceptibility 1 candidate 3)
- LOC110806262

Disease: Depression and Suicide
UMLS: C1524032
